Disease: Long QT Syndrome 2/3
Species: Rattus norvegicus
Database: Rat Genome Database disease ontology annotations
Identifier: DOID:9002081
Synonyms: LONG QT SYNDROME 2/3, DIGENIC; LQT2/3, DIGENIC
Parent terms: is a long QT syndrome
Evidence codes: ISO sequence orthology

Genes annotated directly (1):
- Kcnh2 (potassium voltage-gated channel subfamily H member 2): ISO from ClinVar PMID:16922724
